Organism: Homo sapiens
Source: DSigDB
Evidence: text mining of abstracts

Genes named with it (3):
- ACHE (acetylcholinesterase (Yt blood group)): PMID 20593080, 19889832, 22946763, 22868055, 22148672, 22503679
- PALLD (palladin, cytoskeletal associated protein): PMID 21873044, 20472422, 24861572, 24001830, 22475016
- AATF (apoptosis antagonizing transcription factor): PMID 20097185, 19889832, 23013022, 23013022, 22940283, 22940283

Compound: trimethyl(1-sulfanylethyl)azanium
